Organism: Bos taurus
Source: Gene Ontology annotations
Aspect: biological process
Evidence codes: IBA biological aspect of ancestor; IEA electronic annotation

Genes annotated directly (2):
- IDH1: involved in, IBA
- IDH2: involved in, IBA

Genes annotated directly: involved in, IEA (5):
FMO2, G6PD, MDH1, ME1, NOCT

Further genes annotated to more specific terms (14):
- ACO1 (aconitase 1)
- NADK (NAD kinase)
- NNT (nicotinamide nucleotide transhydrogenase)
- NUDT12 (nudix hydrolase 12)
- NUDT17 (nudix hydrolase 17)
- PGD (phosphogluconate dehydrogenase)
- PGLS (6-phosphogluconolactonase)
- RBKS (ribokinase)
- RPE (ribulose-5-phosphate-3-epimerase)
- RPIA (ribose 5-phosphate isomerase A)
- SHPK (sedoheptulokinase)
- SPSB1 (splA/ryanodine receptor domain and SOCS box containing 1)
- TALDO1 (transaldolase 1)
- TKT (transketolase)

GO term: NADP+ metabolic process
The chemical reactions and pathways involving nicotinamide adenine dinucleotide phosphate (NADP+), a coenzyme that interconverts with its reduced form, NADPH, in many redox and biosynthetic reactions.
Identifier: GO:0006739
Synonyms: NADP (oxidized) metabolic process; NADP (oxidized) metabolism; NADP (reduced) metabolic process; NADP (reduced) metabolism; NADP metabolic process; NADP metabolism
Parent terms: is a purine nucleotide metabolic process; is a nicotinamide nucleotide metabolic process
Child terms with annotated genes: NADPH regeneration (13); NADP+ biosynthetic process (1); NADP+ catabolic process (2)
